Glutamate ionotropic receptor kainate type subunits (GRIK)
Homo sapiens, HGNC gene groups

Kainate receptors, or KARs, are ionotropic receptors that respond to the neurotransmitter glutamate. They were first identified as a distinct receptor type through their selective activation by the agonist kainate, a drug first isolated from the red alga Digenea simplex. KARs are less understood than AMPA and NMDA receptors, the other ionotropic glutamate receptors. Postsynaptic kainate receptors are involved in excitatory neurotransmission. Presynaptic kainate receptors have been implicated in inhibitory neurotransmission by modulating release of the inhibitory neurotransmitter GABA through a presynaptic mechanism.

Identifier: HGNC group 1199
Parent terms: subgroup of Glutamate ionotropic receptors (GRI)

Members (5):
GRIK1, GRIK2, GRIK3, GRIK4, GRIK5
